Relations of Homo sapiens MMP16 in curated interaction databases, through Pathway Commons

MMP16 interacts with HNRNPL (BioGRID) [PMID 28611215]; KISS1 (HPRD) [PMID 12879005]; LRP1 (HPRD) [PMID 14645246]; PRNP (BioGRID) [PMID 36543142].